FOXE1 (forkhead box E1)
Homo sapiens, GTRD 20.06

Method: at least one ChIP-seq meta-cluster of the factor in the promoter, -1000 to +100 bp from the transcription start site

Bound genes (806):
ABCB8, AC005523.1, AC005828.4, AC005920.1, AC008443.4, AC008957.3, AC009133.4, AC010336.1, AC012409.1, AC016738.1, AC017083.1, AC019197.1, AC022509.4, AC040904.1, AC055811.3, AC073263.2, AC073389.1, AC083880.1, AC091185.1, AC103724.3, AC108134.2, AC113398.2, AC119677.1, AC124067.1, AC124276.1,
AC142472.1, AC245014.3, AC245052.1, ACSL3, ACTG1, ADAT2, ADGRB3, ADM, AFF1, AGBL5, AGBL5-AS1, AGPAT3, AKIRIN2, AKR1A1, AKT1S1, AL137802.2, AL162464.1, AL356488.2, AL359915.1, AL450992.1, AL592166.1, AL592431.1, AL627171.1, AL645941.1, AL691403.2,
AL732314.4, ALDH1A2, ALDH4A1, ALG8, ALOXE3, AP000347.2, AP000769.2, AP002802.1, AP003174.1, AP005899.1, AP2S1, AP3M2, AP3S1, ARHGAP15, ARHGAP32, ARID1A, ARID4A, ARMH4, ARPC5L, ASCC1, ATF5, ATOH1, ATP6V1G1, ATXN1L, B3GNT4,
BABAM1, BARHL1, BCAR3, BDNF-AS, BLOC1S1, BLOC1S5, BLOC1S5-TXNDC5, BMAL1, BMS1P4, BMS1P4-AGAP5, BOLA1, BRAF, BRD2, BX284668.6, C5orf15, CABLES1, CADM1, CALM1, CALM2, CAPZA2, CASZ1, CBX5, CCBE1, CCDC124, CCDC174,
CCDC59, CCNC, CCND1, CCT3, CCT6B, CDC25C, CDC27, CDC45, CDH2, CDIP1, CDK17, CDK5, CENPP, CENPT, CEP128, CFAP418, CFAP96, CHCHD5, CHD2, CISD2, CITED2, CLN5, CLPB, CNOT9, CNPY2,
CNTNAP2, COG4, COMMD6, COQ5, COX7A2, COX7C, COXFA4, CRADD, CRYZ, CSTB, CTSA, CXXC1, CYB5R4, DALRD3, DCAF8-DT, DDIT4, DDX23, DDX3X, DDX42, DDX46, DET1, DGAT1, DGAT2, DHDDS, DMD,
DNAJB4, DNMT1, DOC2A, DOLPP1, DPH1, DPP9, DUSP6, DYNC1I2, DYNLL1, EEF1G, EEF2, EFCAB14, EHBP1, EIF3B, EIF4A2, EIF5, ELF1, ELMO1, ELP2, EMC3, ENC1, ENO1, ENO1-AS1, ENPP3, ENSG00000120709,
ENSG00000144455, ENSG00000144785, ENSG00000159216, ENSG00000163156, ENSG00000167774, ENSG00000179038, ENSG00000180385, ENSG00000181222, ENSG00000200084, ENSG00000205105, ENSG00000213025, ENSG00000215905, ENSG00000224032, ENSG00000224505, ENSG00000224614, ENSG00000226200, ENSG00000226580, ENSG00000228044, ENSG00000228624, ENSG00000229947, ENSG00000230530, ENSG00000230832, ENSG00000233396, ENSG00000235494, ENSG00000236269,
ENSG00000245322, ENSG00000250061, ENSG00000250222, ENSG00000255872, ENSG00000256206, ENSG00000257839, ENSG00000258311, ENSG00000260729, ENSG00000260778, ENSG00000261348, ENSG00000265008, ENSG00000267001, ENSG00000267140, ENSG00000269307, ENSG00000271380, ENSG00000272195, ENSG00000272205, ENSG00000272273, ENSG00000272677, ENSG00000272888, ENSG00000273269, ENSG00000276528, ENSG00000277108, ENSG00000278013, ENSG00000278963,
ENSG00000280211, ENSG00000280453, ENSG00000281010, ENSG00000281311, ENSG00000283208, ERI1, ESYT1, EVI5, EXOC4, EXOSC4, EYA3, EZH2, FAM135A, FBXL19, FBXO28, FBXO31, FBXO32, FEM1A, FGD6, FGF19, FHL1P1, FLCN, FLOT1, FOXJ3, FOXO3,
FUBP1, FUS, G3BP2, G6PC3, GADD45B, GALNTL5, GAPDH, GAS5, GATA4, GBA1, GCN1, GEMIN6, GFRA3, GHITM, GIPC2, GLI3, GLRA1, GLUD1P3, GLUL, GNG12-AS1, GNPTG, GNRH1, GPATCH4, GPC5-AS1, GREB1L,
GRK4, GRM1, GSPT1, GSTCD, GTF2IRD1P1, GTF3C3, GUSBP11, H2AC12, H2AC20, H2AC21, H2AC25, H2AX, H2AZ1, H2BC21, H2BC26, H2BC5, H3-3B, H3C10, H4C4, H4C5, H4C8, HAUS8, HBB, HDAC2, HDDC3,
HDGF, HECTD1, HEMK1, HES1, HES4, HEXA, HEXA-AS1, HEXIM1, HEXIM2, HINT3, HLA-DMA, HMGN2, HMGN4, HNRNPA1, HNRNPAB, HNRNPD, HNRNPF, HNRNPH3, HNRNPR, HNRNPUL2, HNRNPUL2-BSCL2, HOTAIRM1, HOXA-AS3, HOXA1, HOXA9,
HOXB5, HOXB8, HOXD11, HS3ST3A1, HSP90AA1, HSP90AB1, HSPA1B, HSPD1, HSPE1, HSPE1-MOB4, HSPH1, HTR5A, HYOU1, ID2, ID2-AS1, ID3, IER2, IER5, IFRD1, IGF2BP3, IL4I1, ILF2, ILK, ILRUN, ILRUN-AS1,
IMPACT, INO80C, INSM1, INTS12, IPO13, IPO7, ISG15, IST1, ITGA7, ITPR1, ITPR1-DT, ITSN1, KAT6A, KAZALD1, KCNK1, KCTD21-AS1, KCTD3, KDELR1, KIAA0319, KIF9, KLF11, KLHDC2, KLHL18, KMT2A, KNTC1,
KRR1, LAMP1, LAPTM4B, LATS1, LDHA, LEF1-AS1, LEMD2, LGR4, LIAS, LIN28B, LIN7C, LIN9, LINC00240, LINC00382, LINC01623, LINC01780, LINC01962, LINC02593, LINC02609, LOC100130268, LOC101928782, LOC101929609, LOC102546299, LOC105373888, LOC127814295,
LPIN1, LRSAM1, LSM14A, LTAP1, LTV1, LUC7L2, LYSMD1, LZIC, MAFB, MAGI1, MALAT1, MALRD1, MAML3, MAN1C1, MAN2C1, MANBAL, MAP1LC3B, MAP2K7, MAPK4, MAT2A, MAZ, MCC, MCIDAS, MCM4, MDC1,
MED23, METTL25, MFSD11, MGME1, MGST3, MID1, MIR191, MIR5087, MIR615, MIR7-3, MIR7-3HG, MIR9-3HG, MKX, MNT, MPND, MRPL1, MRPL24, MRPL53, MRPS10P1, MRPS15, MRPS18B, MRPS23, MRPS24, MRPS27, MSH6,
MT-RNR1, MT-TF, MTF2, MTHFD2, MTUS1, MYL11, MYNN, MYO9B, NACA, NASP, NAV2-AS4, NDUFA7, NDUFAF3, NDUFB2, NDUFS3, NEK2, NEURL2, NEUROG1, NFIB, NFYC, NGLY1, NKAIN1, NKIRAS1, NKX2-5, NMNAT1,
NOL8, NOLC1, NOM1, NOP14, NOP53, NPTN, NR1D2, NR6A1, NRAV, NRP2, NSG2, NSMCE2, NUDT2, NUF2, NUFIP2, NUP62, NXF1, OGDHL, ORC1, OSBPL8, OTX1, OXSM, P4HB, PABPC1, PAM,
PAMR1, PAX6, PCBP2, PCDH9, PDE4A, PDE4B, PDE4D, PDHB, PEPD, PER1, PEX3, PHF12, PHLDA1, PIK3R3, PIPOX, PKIA, PKM, PKNOX1, PLD6, PLEKHG2, PNP, PNRC2, POLD3, POLDIP3, POLG,
POLG-DT, POLR3G, POU2F1, PPEF1, PPIL4, PPM1K, PPP1R10, PPP1R9A, PPP3R1, PPP6R3, PRAF2, PRCC, PRDM1, PRDX1, PRKAG1, PRKDC, PRMT5, PRMT5-DT, PRPF38A, PRPF6, PRPH, PRR14, PRSS23, PRUNE2, PSMA1,
PSMA3-AS1, PTBP1, PTCD2, PTPMT1, PTPN1, PUM1, PXN-AS1, PYGO2, QTRT1, RAB11A, RAB7A, RAD9B, RANBP3, RANBP3-DT, RBM43, RCC1, RCN1, REPIN1, RFTN1, RFX1, RGS16, RGS5, RMP24, RN7SL2, RNA5SP213,
RNA5SP60, RNF138, RNF168, RNPS1, RNU2-63P, RNU5A-1, RNU6-1109P, RNVU1-14, RPL10A, RPL11, RPL12, RPL13, RPL15, RPL17, RPL17-C18orf32, RPL18, RPL22L1, RPL26, RPL27A, RPL29, RPL3, RPL31, RPL32, RPL35, RPL38,
RPL4, RPL41, RPL5, RPL6, RPL7, RPL7L1, RPL9, RPLP0, RPS12, RPS12P5, RPS12P7, RPS14, RPS15, RPS15A, RPS17, RPS24, RPS27, RPS28, RPS3, RPS4X, RPS6, RPS8, RPS9, RPTOR, RRM2,
RRP8, RSRC2, S100A10, SACM1L, SAE1, SAMD10, SAMD11, SASS6, SCARNA2, SCDAL, SCGN, SCYL3, SDE2, SDHAF3, SEC62, SECTM1, SENP6, SETD5, SF3A3, SF3B3, SFTA3, SGK3, SGMS1, SHB, SLC1A5,
SLC30A10, SLC39A3, SLC39A6, SLC4A2, SLC9A1, SLX4IP, SMAD6, SMARCD2, SNAP25-AS1, SNHG12, SNHG17, SNHG19, SNHG25, SNHG29, SNHG3, SNHG5, SNORA13, SNORA16A, SNORA50C, SNORA7A, SNORD101, SNORD104, SNORD15A, SNORD43, SNORD46,
SNORD49A, SNORD50B, SNORD55, SNORD58B, SNORD60, SNRNP70, SNRPB, SNX12, SNX5, SNX8, SPAST, SPHK2, SPRY2, SRBD1, SRRM1, SRRM3, SRSF2, SRSF3, SRSF7, SS18, SSR1, STAP2, STAT1, STAT3, STK11IP,
STRIP1, STX18, SVOP, TASOR, TBC1D10B, TBC1D17, TBC1D5, TBC1D9, TBL1X, TEF, THAP11, THUMPD3-AS1, TIMM29, TLE3, TLE4, TLE6, TM7SF3, TMED10, TMEM243, TMEM250, TMEM94, TNPO1, TOB1, TOB1-AS1, TOMM40L,
TOR1A, TPGS1, TPH2, TPI1, TPM1, TPM3, TPRA1, TRAF7, TRAPPC3, TRDMT1, TRIM36, TRIM41, TRIM67, TRIT1, TRMT1, TRMT13, TSACC, TSR3, TTC19, TTC4, TTC9C, TTLL7, TUBB4B, TXNIP, TYW2,
TYW3, UBAP2L, UBB, UBE2D3, UFD1, UFSP2, ULK4, UMPS, UQCRH, USP37, USP54, USP9X, UTS2, VEZT, VGF, VPS29, VPS37B, VPS52, VTRNA1-1, VTRNA1-3, WASHC5, WDR74, WWP2, XIST, XPO1,
XPO6, YBX1, YIPF2, YWHAE, Y_RNA, ZBTB37, ZBTB4, ZBTB40, ZC3H10, ZC3H15, ZC3H4, ZFP37, ZMIZ1, ZNF146, ZNF24, ZNF296, ZNF300, ZNF350, ZNF484, ZNF565, ZNF585A, ZNF608, ZNF615, ZNF629, ZNF639,
ZNF644, ZNF649, ZNF76, ZNF775, ZSWIM7, ZWILCH
